Organism: Rattus norvegicus
Source: miEAA, GO Annotations indirect mature

microRNAs (1):
rno-miR-1-3p

microRNA set: coated vesicle (GO:0030135)
